Paresis MP:0000754
Mus musculus, Enrichr library MGI Mammalian Phenotype Level 4 2024

Set type: genes associated with a phenotype
Resource: http://www.informatics.jax.org/

Genes (17):
- Notch3 (notch 3)
- Cntnap1 (contactin associated protein-like 1)
- Dst (dystonin)
- Cln8 (CLN8 transmembrane ER and ERGIC protein)
- Ptpn9 (protein tyrosine phosphatase, non-receptor type 9)
- Hprt1 (hypoxanthine phosphoribosyltransferase 1)
- Spart (spartin)
- Cx3cr1 (C-X3-C motif chemokine receptor 1)
- Lama2 (laminin, alpha 2)
- Vegfa (vascular endothelial growth factor A)
- Stim1 (stromal interaction molecule 1)
- Dbnl (drebrin-like)
- Nek7 (NIMA (never in mitosis gene a)-related expressed kinase 7)
- Sptbn4 (spectrin beta, non-erythrocytic 4)
- Cd86 (CD86 antigen)
- Galc (galactosylceramidase)
- Ttpa (tocopherol (alpha) transfer protein)
